Organism: Mus musculus
Source: Mouse Genome Informatics, Mammalian Phenotype annotations of single-gene genotypes

Genes whose perturbation gives this phenotype (61):
- Ext2 (exostosin glycosyltransferase 2): Ext2<tm1Werb>/Ext2<tm1Werb> PMID:16236767
- Bmpr2 (bone morphogenetic protein receptor type 2): Bmpr2<tm1Kmi>/Bmpr2<tm1Kmi> PMID:10772805
- Htt (huntingtin): Htt<tm1Szi>/Htt<tm1Szi> PMID:7550343
- Uqcr10 (ubiquinol-cytochrome c reductase, complex III subunit X): Uqcr10<em1(IMPC)Bay>/Uqcr10<em1(IMPC)Bay>
- Washc4 (WASH complex subunit 4): Washc4<em1(IMPC)J>/Washc4<em1(IMPC)J>
- Rps27 (ribosomal protein S27): Rps27<em1(IMPC)Bay>/Rps27<em1(IMPC)Bay>
- Ramac (RNA guanine-7 methyltransferase activating subunit): Ramac<em1(IMPC)J>/Ramac<em1(IMPC)J>
- Wdr25 (WD repeat domain 25): Wdr25<em1(IMPC)J>/Wdr25<em1(IMPC)J>
- Bcs1l (BCS1 homolog, ubiquinol-cytochrome c reductase complex chaperone): Bcs1l<tm1.1(KOMP)Vlcg>/Bcs1l<tm1.1(KOMP)Vlcg>
- Tpk1 (thiamine pyrophosphokinase): Tpk1<em1(IMPC)J>/Tpk1<em1(IMPC)J>
- Sdhaf2 (succinate dehydrogenase complex assembly factor 2): Sdhaf2<em1(IMPC)J>/Sdhaf2<em1(IMPC)J>
- Sepsecs (Sep (O-phosphoserine) tRNA:Sec (selenocysteine) tRNA synthase): Sepsecs<em1(IMPC)Tcp>/Sepsecs<em1(IMPC)Tcp>
- Mtpap (mitochondrial poly(A) polymerase): Mtpap<tm1.1(KOMP)Vlcg>/Mtpap<tm1.1(KOMP)Vlcg>
- Dolk (dolichol kinase): Dolk<em1(IMPC)J>/Dolk<em1(IMPC)J>
- Rab11a (RAB11A, member RAS oncogene family): Rab11a<tm1b(KOMP)Wtsi>/Rab11a<tm1b(KOMP)Wtsi>
- Hars2 (histidyl-tRNA synthetase 2): Hars2<em1(IMPC)J>/Hars2<em1(IMPC)J>
- Arfrp1 (ARF related protein 1): Arfrp1<tm1Asch>/Arfrp1<tm1Asch> PMID:11839814
- Ipo11 (importin 11): Ipo11<tm1.1(KOMP)Vlcg>/Ipo11<tm1.1(KOMP)Vlcg>
- Mrpl22 (mitochondrial ribosomal protein L22): Mrpl22<tm1b(KOMP)Mbp>/Mrpl22<tm1b(KOMP)Mbp>
- Exosc1 (exosome component 1): Exosc1<em1(IMPC)J>/Exosc1<em1(IMPC)J> PMID:37940010
- Timm22 (translocase of inner mitochondrial membrane 22): Timm22<tm1b(KOMP)Wtsi>/Timm22<tm1b(KOMP)Wtsi>
- Skic3 (SKI3 subunit of superkiller complex): Skic3<em1(IMPC)Tcp>/Skic3<em1(IMPC)Tcp>
- Ska2 (spindle and kinetochore associated complex subunit 2): Ska2<tm1b(KOMP)Wtsi>/Ska2<tm1b(KOMP)Wtsi>
- Fastkd5 (FAST kinase domains 5): Fastkd5<tm1.1(KOMP)Vlcg>/Fastkd5<tm1.1(KOMP)Vlcg>
- Mrpl44 (mitochondrial ribosomal protein L44): Mrpl44<em1(IMPC)J>/Mrpl44<em1(IMPC)J>
- Smad2 (SMAD family member 2): Smad2<tm1Cxd>/Smad2<tm1Cxd> PMID:9689088
- Paxip1 (PAX interacting (with transcription-activation domain) protein 1): Paxip1<tm1Gdr>/Paxip1<tm1Gdr> PMID:12588986
- Tomm70a (translocase of outer mitochondrial membrane 70A): Tomm70a<em1(IMPC)J>/Tomm70a<em1(IMPC)J>
- Nup54 (nucleoporin 54): Nup54<em1(IMPC)Bay>/Nup54<em1(IMPC)Bay>
- Mars2 (methionine-tRNA synthetase 2 (mitochondrial)): Mars2<tm1.1(KOMP)Vlcg>/Mars2<tm1.1(KOMP)Vlcg>
- Ylpm1 (YLP motif containing 1): Ylpm1<tm1b(KOMP)Wtsi>/Ylpm1<tm1b(KOMP)Wtsi>
- Prmt1 (protein arginine N-methyltransferase 1): Prmt1<Gt(U3BetaGeo)7.4.2Rul>/Prmt1<Gt(U3BetaGeo)7.4.2Rul> PMID:10848611
- Cenpo (centromere protein O): Cenpo<tm1b(KOMP)Mbp>/Cenpo<tm1b(KOMP)Mbp>
- 2310011J03Rik (RIKEN cDNA 2310011J03 gene): 2310011J03Rik<em1(IMPC)Mbp>/2310011J03Rik<em1(IMPC)Mbp>
- Mtx2 (metaxin 2): Mtx2<em1(IMPC)J>/Mtx2<em1(IMPC)J>
- Mrpl3 (mitochondrial ribosomal protein L3): Mrpl3<em1(IMPC)J>/Mrpl3<em1(IMPC)J>
- Eipr1 (EARP complex and GARP complex interacting protein 1): Eipr1<em1(IMPC)J>/Eipr1<em1(IMPC)J>
- Actr8 (ARP8 actin-related protein 8): Actr8<tm1.1(KOMP)Vlcg>/Actr8<tm1.1(KOMP)Vlcg>
- l4Jus9: l4Jus9/l4Jus9 PMID:16466971
- Dsp (desmoplakin): Dsp<tm2Efu>/Dsp<tm2Efu> PMID:9864371
- Isca1 (iron-sulfur cluster assembly 1): Isca1<tm1b(KOMP)Wtsi>/Isca1<tm1b(KOMP)Wtsi>
- Efl1 (elongation factor like GTPase 1): Efl1<em1(IMPC)Bay>/Efl1<em1(IMPC)Bay>
- Mob4 (MOB family member 4, phocein): Mob4<em1(IMPC)J>/Mob4<em1(IMPC)J>
- B4gat1 (beta-1,4-glucuronyltransferase 1): B4gat1<tm1.1(KOMP)Vlcg>/B4gat1<tm1.1(KOMP)Vlcg>
- Fgfr1 (fibroblast growth factor receptor 1): Fgfr1<tm1Led>/Fgfr1<tm1Led> PMID:8001823; Fgfr1<tm1Jrt>/Fgfr1<tm1Jrt> PMID:8001822
- Hhex (hematopoietically expressed homeobox): Hhex<tm1.1Tmj>/Hhex<+> PMID:21445260
- Clpx (caseinolytic mitochondrial matrix peptidase chaperone subunit): Clpx<tm1.1(KOMP)Vlcg>/Clpx<tm1.1(KOMP)Vlcg>
- Glrx3 (glutaredoxin 3): Glrx3<tm1.1(KOMP)Vlcg>/Glrx3<tm1.1(KOMP)Vlcg>
- Ndufa11 (NADH:ubiquinone oxidoreductase subunit A11): Ndufa11<em1(IMPC)Bay>/Ndufa11<em1(IMPC)Bay>
- Ndufs8 (NADH:ubiquinone oxidoreductase core subunit S8): Ndufs8<em1(IMPC)J>/Ndufs8<em1(IMPC)J>
- Ccdc93 (coiled-coil domain containing 93): Ccdc93<em1(IMPC)J>/Ccdc93<em1(IMPC)J>
- Ndufa9 (NADH:ubiquinone oxidoreductase subunit A9): Ndufa9<em1(IMPC)J>/Ndufa9<em1(IMPC)J>
- Mrps18c (mitochondrial ribosomal protein S18C): Mrps18c<tm1.1(KOMP)Vlcg>/Mrps18c<tm1.1(KOMP)Vlcg>
- Ddx59 (DEAD box helicase 59): Ddx59<em1(IMPC)J>/Ddx59<em1(IMPC)J>
- Borcs6 (BLOC-1 related complex subunit 6): Borcs6<tm1.1(KOMP)Vlcg>/Borcs6<tm1.1(KOMP)Vlcg>
- Mrpl41 (mitochondrial ribosomal protein L41): Mrpl41<em1(IMPC)Bay>/Mrpl41<em1(IMPC)Bay>
- Ap2s1 (adaptor-related protein complex 2, sigma 1 subunit): Ap2s1<em1(IMPC)Tcp>/Ap2s1<em1(IMPC)Tcp>
- Hlcs (holocarboxylase synthetase (biotin- [propriony-Coenzyme A-carboxylase (ATP-hydrolysing)] ligase)): Hlcs<em1(IMPC)J>/Hlcs<em1(IMPC)J>
- Snrnp40 (small nuclear ribonucleoprotein 40 (U5)): Snrnp40<em1(IMPC)Bay>/Snrnp40<em1(IMPC)Bay>
- Fgf4 (fibroblast growth factor 4): Fgf4<tm1Gol>/Fgf4<tm1Gol> PMID:7809630
- Taf13 (TATA-box binding protein associated factor 13): Taf13<em1(IMPC)J>/Taf13<em1(IMPC)J>

Phenotype: decreased egg cylinder size
reduction in the average size of the transient cup-like structure of the epiblast that consists of a single layer of embryonic cells
Identifier: MP:0014586
Synonyms: reduced egg cylinder size; small egg cylinder
Parent terms: is a abnormal egg cylinder size
